SETBP1 (SET binding protein 1)
Homo sapiens, ChEA3 tissue library, hematopoietic

Content: genes co-expressed with the factor in samples of this tissue

Co-expressed genes (300):
RP11-203I16.7, OR9H1, CRHBP, FKTN, RP3-366N23.4, MAST4, RP11-528A10.1, ZDHHC14, DIXDC1, ACOT6, RFESDP1, P2RX7, MTND2P30, SCML1, CTC-260E6.9, CD80, AC092638.2, SLC35A5, HMGB1P24, SHLD2, PPIAP2, BEND3P3, FRMD4A, WBP1LP1, CLCN1,
RP11-210K20.6, ANKRD62P1, RP13-122B23.9, EXOSC1, WDR41, MTND2P4, ENPP7P10, YIPF1, GRB14, RP11-974F13.5, RP11-507K13.6, ZKSCAN8, RP11-274J2.1, CEP68, REC8, MPZL2, MTNAP1, DEFB109D, LARS2, SUGT1P2, RP11-331H13.1, UNGP3, TCOF1, RP11-974F13.1, WIPF1,
GDAP2, HMGB3P20, CTB-51E13.1, MTND2P13, CDH12P4, CTC-447K7.1, MYSM1, CUL9, KLF9, BIRC7, DEFB109A, CD99P1, TSPAN6, ARRDC3, MMP28, CNIH1, PLGLB1, SNRNP48, POM121L1P, RP11-91I11.1, CTD-2583A14.10, MED27, RP11-312B18.1, UBE2L2, MTIF2,
UBE2Q2P2, RTN1, CD164, ADAM9, RP11-98J23.1, LIMD1, CALCB, PROM1, RP11-345I18.6, TMEM67, RP11-452J6.2, MTATP6P26, AGAP12P, MRRF, RP11-81A1.3, OSR1, ZNF823, CTD-2377D24.2, IMMTP1, TASOR, TPM3P4, CCPG1, STT3A, SRSF6, FXYD1,
ILK, AC008265.2, CCNHP1, NXPE3, PIK3CG, DPAGT1, CLK3P2, CARF, PRR25, ARSD, WDR72, SLC2A3P4, DYNC1LI1, RP11-332G1.1, RPL17-C18orf32, CTD-2290C23.1, AC078899.4, EEF1B2P3, TUBA1A, PXDC1, VEZF1, LINS1, SGK2, NFATC1, CCDC174,
CTD-2122P11.1, BIN1, RP11-618K16.4, SPAG1, ZNF711, PKP4, SLC6A6, MED7, RP11-182I10.2, ALOX12, SETP4, SEC22B, RNF212B, AC243756.1, YWHAQP6, CTC-421K24.1, TUBGCP5, C1RL, KLHL8, P3H3, RPL23AP1, SHISA2, AC004985.12, GNMT, ARHGAP30,
PEAR1, RP11-831H9.11, CLDN15, RALGAPB, LDHAP1, BBS12, HNRNPA1P25, ZNF683, SLC35F5, SLC1A6, DNAJA1P2, ALDOAP1, HMGB1P35, COA1, RAD51L3-RFFL, TMED5, ZNF514, PIK3C3, RPL7AP57, AMY2B, SLC1A1, CTD-2033D24.2, SPATA9, AC017083.2, DTNBP1,
BCAS2P2, OR13Z3P, RP11-793H13.10, ZNF347, RPS6P16, SSPN, AKAP11, SPON1, EIF1P4, H3P12, CIAPIN1P, CASK, WNT4, ATP6V0A4, MINDY2, RP11-52B19.10, GAA, RP11-457M11.6, RP3-347M6.2, DDX3Y, GABRR3, RBBP4P2, SMPD4P1, DTX3, RP11-133N21.12,
NFX1, CTD-3141N22.1, UGT1A13P, DZIP3, ATAT1, CRYL1, MRPL48, CD40, FXYD6-FXYD2, SLC8A3, LIMCH1, SETP11, PPIAL4E, WDR54, RPL23AP38, CLDND1, SPATA31C2, CHD5, SHLD2P3, RP11-2C24.5, RP11-435F17.3, RP11-55K22.2, ZNF32, ZFP82, FAR2P1,
SPAG17, FCMR, RPSAP42, ETS1, RBM14-RBM4, VTN, CEP126, KLRF2, SH3BP5, TCF24, FAM124B, RP11-350E12.5, KLKB1, ZC3H6, DNAJC13, TPTE2, RNASEL, GS1-165B14.2, CASKP1, RP11-3L10.3, RP11-632K20.2, WDR11, NPR3, RPS21P4, ATP6V1C1,
GNG8, NCBP2, OR7E148P, ANXA7, FBXO46, CLEC2A, DOCK8, LRIG2, SEZ6, RP11-16L9.1, SEC16B, RP11-91P24.1, BMF, BEND3P2, LOC100421166, GOLGA4, ABLIM1, OGT, RAPSN, CPEB4, GNGT1, CLK4, SCFD1, RP11-420J11.1, URB1,
NCSTN, CDH12P2, RP1-172N19.1, TMEM86A, ZNF883, NDUFA5P12, PLGLB2, AC079753.4, ESCO1, GUSBP9, GPR31, CTD-2301A4.3, CPA4, AC006014.8, RP11-820K3.2, C1QTNF3-AMACR, DRC11, FMO4, H4C10P, BLK, WDR3, FBXL3, SRRD, RP11-325K19.2, RALGPS2
